trithorax
Homo sapiens, Harmonizome dataset GeneRIF Biological Term Annotations

Set type: biological term
Association: gene-biological term associations from literature-supported statements describing functions of genes
Measurement: association by literature curation

Genes (11):
- ASH1L (ASH1 like histone lysine methyltransferase)
- BRD2 (bromodomain containing 2)
- DBET (D4Z4 binding element transcript)
- FSHMD1A (facioscapulohumeral muscular dystrophy 1A)
- KMT2A (lysine methyltransferase 2A)
- KMT2D (lysine methyltransferase 2D)
- KMT2E (lysine methyltransferase 2E (inactive))
- MEN1 (menin 1)
- NCOA6 (nuclear receptor coactivator 6)
- RAI1 (retinoic acid induced 1)
- WDR5 (WD repeat domain 5)
